histone H2A kinase activity
Mus musculus, Gene Ontology annotations

Catalysis of the transfer of a phosphate group to a histone H2A.

Identifier: GO:0140995
Parent terms: is a histone kinase activity
Child terms with annotated genes: histone H2AS1 kinase activity (1); histone H2AT120 kinase activity (1)
Aspect: molecular function
Evidence codes: ISO sequence orthology; ISS sequence or structural similarity

Genes annotated directly (1):
- Bub1 (BUB1, mitotic checkpoint serine/threonine kinase): enables, ISS; ISO

Further genes annotated to more specific terms (2):
Rps6ka5 Dcaf1
